# Dactinomycin

Organism: Homo sapiens
Source: Enrichr library MAGMA Drugs and Diseases
Set type: genes mapped to variants associated with a trait
Resource: https://github.com/nybell/drugsets/tree/main/DATA/GENESETS

Genes (17):
- ALOX15 (arachidonate 15-lipoxygenase)
- APEX1 (apurinic/apyrimidinic endodeoxyribonuclease 1)
- AR (androgen receptor)
- CYP1A2 (cytochrome P450 family 1 subfamily A member 2)
- CYP2D6 (cytochrome P450 family 2 subfamily D member 6 (gene/pseudogene))
- CYP3A4 (cytochrome P450 family 3 subfamily A member 4)
- EHMT2 (euchromatic histone lysine methyltransferase 2)
- ESR1 (estrogen receptor 1)
- HTT (huntingtin)
- NR3C1 (nuclear receptor subfamily 3 group C member 1)
- POLR2A (RNA polymerase II subunit A)
- PPARD (peroxisome proliferator activated receptor delta)
- RECQL (RecQ like helicase)
- RORC (RAR related orphan receptor C)
- RXRA (retinoid X receptor alpha)
- THRB (thyroid hormone receptor beta)
- VDR (vitamin D receptor)
